Organism: Homo sapiens
Source: Harmonizome dataset HMDB Metabolites of Enzymes
Set type: metabolite
Association: protein-metabolite associations by manual literature curation
Measurement: association by literature curation

Genes (34):
APOA1 APOA4 APOA5 APOB APOC3 APOE CD36 CEL CES1 CETP CPT1A CPT1B CPT2 DGAT1 DGAT2 LIPA LIPC LIPE LIPF LIPG LPL MGLL MOGAT1 MOGAT2 MOGAT3
MTTP P4HB PLB1 PNLIP PNLIPRP1 PNLIPRP2 PNPLA3 PNPLA4 SLC27A1

Gene set: TG(20:0/18:4(6Z,9Z,12Z,15Z)/18:2(9Z,12Z))
Link: http://www.hmdb.ca/metabolites/HMDB46112
